Disease: severe congenital neutropenia 4
Species: Homo sapiens
Database: Rat Genome Database disease ontology annotations
Description: A severe congenital neutropenia that has material basis in homozygous or compound heterozygous mutation in the G6PC3 gene on chromosome 17q21.31.
Identifier: DOID:0112136
Synonyms: autosomal recessive severe congenital neutropenia due to G6PC3 deficiency; G6PC3-RELATED CONDITION; SCN4; severe congenital neutropenia, autosomal recessive 4; severe congenital neutropenia-pulmonary hypertension-superficial venous angiectasis syndrome
Parent terms: is a severe congenital neutropenia; is a autosomal recessive disease
Child terms with annotated genes: Dursun Syndrome (1)
Evidence codes: EXP inferred from experiment; IAGP association of genotype and phenotype

Genes annotated directly (1):
- G6PC3 (glucose-6-phosphatase catalytic subunit 3): EXP from CTD; IAGP from ClinVar; IAGP from OMIM; 12 more
